# enriched in B cells (I) (M47.0)

Organism: Homo sapiens
Source: Blood transcription modules (Li and others, 2014)

Genes (53):
FCRL1, ADAM28, TCL1A, P2RX5, NIBAN3, EBF1, FCRL5, ABCB4, RUBCNL, LOC283663, RALGPS2, PAX5, CD19, KLHL14, CD22, PTPRK, FAM30A, FCER2, BANK1, LOC100130458, FCRL2, TCF4, CXCR5, CD79B, CD200,
AFF3, MACROD2, MS4A1, FCRLA, PCDH9, HLA-DOB, STAP1, IGH, PKIG, CR2, IGKV3-20, BLK, IGHD, BTLA, LOC90925, BCL11A, CD79A, TSPAN13, PNOC, PLPP5, CD24, PLEKHG1, IGLJ3, IGHM, E2F5,
CD72, VPREB3, SPIB
